Gene set: 18366635-Table2
Species: Homo sapiens
Database: Harmonizome dataset GeneSigDB Published Gene Signatures
Study: PMID:18366635
Link: http://genesigdb.org/genesigdb/signaturedetail.jsp?signatureId=18366635-Table2
Set type: PubMedID
Association: gene-PubMedID associations by PubMedID of publication reporting gene signature
Measurement: association by data aggregation

Genes (26):
AMFR BBS4 BECN1 BTG3 CA12 CEP43 CTNND2 E2F3 ERBB4 FAM234B GAMT GFRA1 IGFBP4 KDM4B MAPT MDM2 MED13L MELK METRN NKAIN1 PDGFRA RAMP1 RRM2 SCUBE2 THNSL2
ZNF552
